Organism: Homo sapiens
Source: ChEA3, ARCHS4 co-expression library
Content: the 300 genes whose expression follows the factor's most closely across public RNA-seq samples

Co-expressed genes (300):
ZNF420, NUP153, SERBP1, DDX21, SMC1A, SSRP1, TCP1, PLCE1P1, SATB1, KPNB1, LRPPRC, CDC25A, NOLC1, NUP205, IPO7, EXO1, HASPIN, HSP90AA1, TOMM20, PIKFYVE, ZRSR2P1, HNRNPU, TOPBP1, PA2G4, GTF3C4,
XPO1, LARP1, YWHAG, ARHGAP11A, RRP1B, PDS5A, CEP170, FANCI, PDCD11, PRPF8, PRKDC, UBA2, SF3B3, SLITRK1, DHX9, CKAP5, RPL4, SAMD9, RACGAP1, NCAPG2, HSP90AB1, INCENP, PRPF19, HSPA8, LMNB1,
BRI3BP, BTBD7P2, FKBP4, HSPD1, CSE1L, NOP14, SRSF1, UBP1, CKMT1B, NSUN2, TICRR, CCT4, ANAPC1, TMPO, DHFR, URB2, CCNT1, HNRNPAB, RCC1, CAPRIN1, KLHL15, UTP14A, HSPH1, EPRS1, MYBL2,
LRRC59, TPX2, SFPQ, U2SURP, HUWE1, CNOT1, IPO5, NDC1, FOXC1, HOXD13, PARP1, SMARCC1, BCOR, HEATR1, EIF3A, HNRNPL, NCAPD2, MDC1, CHML, CDCA5, MYBBP1A, CBX3, PES1, CCT5, CAD,
ATAD2, TOMM70, YBX1, ATR, MCM4, POLA1, CTSLP4, NCAPD3, SUPT16H, SMC4, HNRNPA3, SYNCRIP, NSD2, TAF5L, ANP32A, STRBP, ETF1, CCT2, CCT3, KIFC1, VPS35, STIP1, TFDP1, IARS2, EEF1G,
ICE1, RBM12, MTA2, CLTC, RCC2, DLAT, SNRNP200, PIP5K1A, NUP155, CEP55, EIF3B, EEF2, IGKV7-3, TSR1, LMNB2, U2AF2, BAZ1B, NUP133, PAICS, KIF11, NOC2L, AK2, POLR1A, XPO5, RUMY4,
UTP3, EIF3C, CELF1, TFAM, CCT8, NUDT21, NUP188, SLC7A1, BCLAF1, KHDRBS1, CCNA2, GCN1, RPRD1A, TRAP1, BLM, NCAPG, GRIA3, PRC1, POLE, HNRNPD, TARS1, HDGF, EIF4G1, TUBB, MCMBP,
DARS2, IARS1, VARS1, ILF3, PTPN11, UBE3C, GART, TRIM28, HMMR, NUFIP2, CCT6A, MCM6, RPS4X, ESPL1, TDP1, HTATSF1, ZBTB21, RPL7L1, WDR5, ELOCP4, TRIM60P10Y, NMTRS-TGA3-1, IGHD1-1, IGHD1-14, IGHD1-20,
IGHD1-26, IGHD1-7, IGHD1OR15-1A, IGHD1OR15-1B, IGHD2-21, IGHD4-11, IGHD4-17, IGHD4-23, IGHD4-4, IGHD4OR15-4A, IGHD4OR15-4B, IGHD5-12, IGHD5-18, IGHD5-24, IGHD5-5, IGHD5OR15-5A, IGHD5OR15-5B, IGHD6-13, IGHD6-19, IGHD6-25, IGHD6-6, IGHD7-27, IGHVIII-22-2, TRBD1, TRDD1,
TRDD2, TRDD3, URB1, LANCL1, UBQLN1, PPP1R8, ALYREF, ELOCP13, TUB, KIF2C, IGHD3OR15-3A, IGHD3OR15-3B, KRTAP5-14P, SELENOI, TSPY21P, CDK5R1, RPS17, DIS3, HNRNPC, TTF2, ATAD3A, DTL, NONO, RAD21, CSDE1,
TSPY16P, MTND3P3, RPL7A, IRS4, NAT10, HLTF, IGHD2OR15-2A, IGHD2OR15-2B, ELOCP9, USP1, YWHAEP2, DEPDC1, YWHAE, FCGRT, OLA1, GPATCH4, UBR5, NUP50, EIF4B, RPL12P49, HCFC1, CDY8P, CABP1, EEF1A1, SPAG5,
ABCE1, CTPS1, SERF2, RANBP2, CD63, TNPO1, GEMIN4, INTS13, AKAP6, MTHFD1, SUZ12, KDM1A, KCNA1, SENP3, PPM1G, WDR3, YARS1, SF3B2, FBXO45, NSD1, USP7, CDC6, CAND1, SPEN, ZNF24

Transcription factor: NKRF (NFKB repressing factor)
